# SFT2D3

Organism: Homo sapiens
Source: Harmonizome dataset Pathway Commons Protein-Protein Interactions
Set type: interacting protein
Association: protein-protein associations from low-throughput or high-throughput protein-protein interaction data
Measurement: association by data aggregation

SFT2 domain containing 3.  (NCBI Entrez Gene Database, 84826)

Genes (468):
ABR, ACAP2, ACOT11, ACTN4, ADAM10, ADRM1, AGK, AHNAK, AIDA, AKT1S1, ANKRD11, ANXA1, ANXA11, ANXA2, ANXA3, ANXA4, ANXA5, ANXA6, ANXA7, ANXA9, AP1G1, AP1M2, AP2A1, AP2B1, AP3D1,
ARAP1, ARCN1, ARF1, ARF4, ARHGAP35, ARHGAP8, ARHGEF10L, ARL1, ARL2, ARL6IP1, ARL8A, ASAH1, ASPSCR1, ATG5, ATG7, ATM, ATP6V0C, ATP6V0D1, ATP6V1A, ATP6V1B2, ATP6V1C1, ATP6V1C2, ATP6V1D, ATP6V1E1, ATP6V1G1,
ATP6V1H, BAZ1A, BAZ1B, BCAP29, BCAP31, BCCIP, BET1, BIN1, BLOC1S5, BLOC1S6, CAB39, CACYBP, CADPS2, CALR, CANX, CASK, CCDC50, CCND1, CDC42, CDC42BPB, CDC5L, CDIPT, CDK1, CDK4, CDK5,
CENPV, CFL1, CHD3, CHD4, CHMP1A, CHMP1B, CHMP2A, CHMP5, CHP1, CISD2, CKAP5, CLTA, CLTC, CNN2, CNPY3, COG3, COG4, COMMD3, COPB1, COPB2, COPE, COPG1, COPZ1, CPNE1, CPNE3,
CSNK1A1, CSNK2A2, CTNNB1, CTNND1, DCTN2, DCTN3, DGKK, DGKQ, DIAPH1, DIDO1, DNM2, DNMBP, DOCK1, DOCK5, DOCK6, DST, DUSP3, DYNC1H1, DYNC1I2, DYNC1LI2, ECSIT, EHD1, EHD4, EIF2B1, EIF2B2,
EIF2B3, EIF2B4, EIF2B5, EIF2D, ELMO3, EPB41L2, EPHA2, EPS8, EPS8L2, EPS8L3, ERGIC1, ERGIC3, ERLIN1, ERLIN2, EXOC1, EXOC2, EXOC3, EXOC4, EXOC5, EXOC6, EXOC7, EXOC8, FGD4, FLNB, FLOT1,
FNBP1L, FRMPD3, GAA, GBF1, GDI2, GIGYF2, GLYR1, GNA11, GNAI1, GNAI2, GNAI3, GNAS, GNB1, GOLIM4, GOLPH3, GOPC, GOSR1, GOSR2, GPRC5A, GRB2, GRIPAP1, GSK3B, HCFC1, HGS, HLA-C,
HOOK1, HSPA1B, HTT, ILKAP, IPCEF1, IQGAP1, IQGAP2, IQGAP3, IST1, JAK1, KIF1A, KIF20B, KIF2A, KIF4A, KIF5B, KIFC1, KLC1, KLC2, KLC4, LAMP1, LGMN, LGR5, LIN7C, LMO7, LRCH4,
LRP10, MAD2L1, MAP2K3, MAP2K4, MAPK1, MAPK14, MAPK3, MAPK7, MAPK8, MAPK8IP3, MAPKAPK3, MAPRE1, MARK2, MCM2, MOSPD2, MTOR, MVP, MYH9, MYO7B, MYOF, NAPG, NCAPG, NIBAN2, NRAS, NRBP1,
NSF, NSMCE3, NUDC, NUP50, OSBP, OSBPL10, PDCD4, PDCD6, PDCD6IP, PDS5A, PDS5B, PGAM5, PHB1, PHB2, PIK3C2B, PIK3R1, PIN1, PITPNA, PITPNB, PKN2, PLA2G4A, PLA2G4B, PLEC, PLEK2, PLEKHA2,
PLEKHA5, PLEKHA7, PLEKHF2, PLEKHG3, PLEKHH1, PLIN3, PLS1, PPM1A, PPP1CA, PPP1CB, PPP1R7, PPP1R9B, PPP2CA, PPP4R3A, PPP5C, PRAF2, PRKAB1, PRKAG1, PRKAR2A, PRKCD, PRKDC, PSEN1, PTK2, PTP4A1, PTPN1,
RAB10, RAB11B, RAB13, RAB14, RAB17, RAB18, RAB19, RAB1A, RAB21, RAB23, RAB2A, RAB33B, RAB35, RAB3GAP1, RAB43, RAB5A, RAB5B, RAB5C, RAB6A, RAB7A, RAB8A, RAB9A, RABAC1, RABEP1, RABL3,
RABL6, RAC1, RACGAP1, RACK1, RALA, RALB, RAN, RANBP1, RANBP17, RANGAP1, RAP1A, RAP1GDS1, RAP2B, RAPGEF4, RASL11A, RBX1, RHEB, RHOA, RHOT1, RHOT2, RIF1, RIMS1, RINT1, RMND1, RPS6KA5,
RRAS2, RSF1, RSU1, RTN3, SACM1L, SAR1A, SCAMP1, SCAMP2, SCAMP3, SCARB2, SCFD1, SCFD2, SCP2, SDF4, SEC22B, SEC23A, SEC31A, SEC61A1, SEC61B, SEL1L, SEPTIN10, SEPTIN11, SEPTIN14, SEPTIN2, SEPTIN7,
SEPTIN8, SEPTIN9, SGK3, SHB, SIGMAR1, SKP1, SLC25A33, SLC30A9, SMAD2, SMAD4, SMC1A, SMC2, SMC3, SMC4, SNAP23, SNF8, SNPH, SNX1, SNX12, SNX13, SNX14, SNX2, SNX3, SNX4, SNX5,
SPECC1L, SPTBN1, STAG1, STAM, STAMBPL1, STARD10, STARD5, STAT1, STAT3, STEAP3, STOML2, STX12, STX16, STX17, STX18, STX3, STX4, STX5, STXBP2, STXBP3, SWAP70, SYK, SYNE2, SYNJ2BP, TAGLN2,
TAP1, TAP2, TBC1D4, TEC, TFRC, TJP1, TJP2, TLN1, TLN2, TM9SF1, TMED10, TNFAIP8, TOM1, TP53BP2, TPX2, TRAPPC3, TRAPPC4, TRIM24, TRIM28, TRRAP, TXLNA, TXLNG, UBC, UCHL3, UHRF1,
ULK3, UNC93B1, URGCP, USE1, USH1C, USP8, USP9X, VAC14, VAMP3, VAMP7, VAMP8, VAPA, VAPB, VASP, VAV2, VIPAS39, VPS16, VPS18, VPS25, VPS26A, VPS28, VPS29, VPS33A, VPS33B, VPS35,
VPS36, VPS37B, VPS4A, VPS4B, VPS51, VTA1, VTI1A, WASF2, WASHC2A, WASL, XPO4, XPO7, XPOT, ZFPL1, ZFYVE1, ZW10, ZWILCH, ZWINT

Link: http://www.ncbi.nlm.nih.gov/gene/84826
